RBBP7 (Homo sapiens): relations recorded in MSigDB transcription factor motif sets

RBBP7 has its expression controlled by AHR; ATP12A; BACH1; E2F1; E2F4; E4F1; ELF2; ETS2; JUN; MAFG; MAX; MAZ; MTF1; MYC; MYOD1; NFE2; NFE2L1; NFE2L2; NR3C1; NRF1; RB1; REPIN1; SP1; SP3; SRF.
RBBP7 has its expression controlled by TCF3; TFDP1.